NPHP4
Homo sapiens, miEAA, NPInter mature

microRNAs (13):
- hsa-miR-422a
- hsa-miR-378c
- hsa-miR-378h
- hsa-miR-328-3p
- hsa-miR-362-5p
- hsa-miR-378i
- hsa-miR-378e
- hsa-miR-378d
- hsa-miR-378f
- hsa-miR-329-3p
- hsa-miR-378b
- hsa-miR-506-3p
- hsa-miR-378a-5p
